# laminin receptor activity

Organism: Xenopus laevis
Source: Gene Ontology annotations
Aspect: molecular function
Evidence codes: IEA electronic annotation

Combining with a laminin, a glycoprotein that constitutes the majority of proteins in the basement membrane, to initiate a change in cell activity.

Genes annotated directly (2):
- rpsa.S (ribosomal protein SA S homeolog): enables, IEA
- rpsa.L (ribosomal protein SA L homeolog): enables, IEA

Identifier: GO:0005055
Parent terms: is a cell adhesion mediator activity
